mottled coat
Mus musculus, Mouse Genome Informatics, Mammalian Phenotype annotations of single-gene genotypes

coat has spots, streaks, and/or blotches of a different color

Identifier: MP:0000421
Synonyms: mottled fur
Parent terms: is a variegated coat color

Genes whose perturbation gives this phenotype (16):
- a (nonagouti): a<m-J>/a<m-J>; a<m-J>/a; A<iy>/A PMID:5798139; 4 more
- Atp7a (ATPase, copper transporting, alpha polypeptide): Atp7a<Mo-Tohm>/Atp7a<+> PMID:16338116; Atp7a<Mo-4R>/Atp7a<+>; Atp7a<Mo-pew>/Atp7a<+>; 5 more
- Htr2c (5-hydroxytryptamine (serotonin) receptor 2C): Htr2c<tm1.1Eme>/Y PMID:20394819
- Mcoln3 (mucolipin 3): Mcoln3<Va>/Mcoln3<+> PMID:12209292; Mcoln3<Va-J>/Mcoln3<Va-J> PMID:12209292
- Ntrk1 (neurotrophic tyrosine kinase, receptor, type 1): Ntrk1<tm1Bbd>/Ntrk1<tm1Bbd> PMID:8145823
- Oca2 (oculocutaneous albinism II): Oca2<p-un>/Oca2<p-un> PMID:1673574
- Rgsc288: Rgsc288/Rgsc288<+>
- Skc36: Skc36/Skc36<+>
- Tyr (tyrosinase): Tyr<cm1OR>/Tyr<cm1OR> PMID:9023352; Tyr<cm1OR>/Tyr<c> PMID:9023352; Tyr<cm1OR>/Tyr<c-ch> PMID:9023352; 2 more
- Xls: Xls/Xls<+>
- Xmo2: Xmo2<1R>/Xmo2<+>
- Xmo3: Xmo3<1R>/Xmo3<+>
- Xmo4: Xmo4<1R>/Xmo4<+>
- Xmo5: Xmo5<1R>/Xmo5<+>
- Xmo6: Xmo6<1R>/Xmo6<+>
- Ym (yellow mottled): Ym/Ym<+>
